Organism: Mus musculus
Source: miEAA, miRBase Seed family mature

microRNAs (1):
- mmu-miR-1929-3p

microRNA set: AGCUCAU
